Pathway: PLK3 signaling events
Species: Rattus norvegicus
Database: NCI-Nature Pathway Interaction Database, Enrichment Map gene sets
Note: members projected from human orthologs

Genes (5):
- Chek2 (checkpoint kinase 2)
- Plk3 (polo-like kinase 3)
- Ccne1 (cyclin E1)
- Tp53 (tumor protein p53)
- Cdc25c (cell division cycle 25C)
